negative regulation of cytoplasmic translational elongation (GO:1900248)
Homo sapiens, miEAA, GO Annotations indirect mature

microRNAs (88):
- hsa-miR-4801
- hsa-miR-548e-5p
- hsa-miR-122b-5p
- hsa-miR-410-3p
- hsa-miR-7156-3p
- hsa-miR-33a-3p
- hsa-miR-3692-3p
- hsa-miR-34a-5p
- hsa-miR-6833-3p
- hsa-miR-7-1-3p
- hsa-miR-449b-5p
- hsa-miR-513c-3p
- hsa-miR-1910-3p
- hsa-miR-7-2-3p
- hsa-miR-3978
- hsa-miR-208b-3p
- hsa-miR-4716-5p
- hsa-miR-34c-5p
- hsa-miR-497-5p
- hsa-miR-3163
- hsa-miR-92b-3p
- hsa-miR-7110-3p
- hsa-miR-107
- hsa-miR-4703-5p
- hsa-miR-374b-3p
- hsa-miR-548an
- hsa-miR-6124
- hsa-miR-466
- hsa-miR-548c-3p
- hsa-miR-5047
- hsa-miR-8485
- hsa-miR-4731-3p
- hsa-miR-449a
- hsa-miR-6757-3p
- hsa-miR-92a-3p
- hsa-miR-142-3p
- hsa-miR-6511a-5p
- hsa-miR-6868-3p
- hsa-miR-195-5p
- hsa-miR-205-5p
- hsa-miR-513a-3p
- hsa-miR-4789-3p
- hsa-miR-196a-5p
- hsa-miR-4643
- hsa-miR-922
- hsa-miR-6817-3p
- hsa-miR-6873-3p
- hsa-miR-320a-3p
- hsa-miR-1277-5p
- hsa-miR-3714
- hsa-miR-4768-5p
- hsa-miR-3908
- hsa-miR-5011-5p
- hsa-miR-23b-3p
- hsa-miR-26a-5p
- hsa-miR-3942-5p
- hsa-miR-1248
- hsa-miR-363-3p
- hsa-miR-6809-3p
- hsa-miR-15b-5p
- hsa-miR-21-5p
- hsa-miR-548au-3p
- hsa-miR-95-5p
- hsa-miR-25-3p
- hsa-miR-208a-3p
- hsa-miR-377-3p
- hsa-miR-4789-5p
- hsa-miR-4719
- hsa-miR-103a-3p
- hsa-miR-15a-5p
- hsa-miR-16-5p
- hsa-miR-6838-5p
- hsa-miR-29a-3p
- hsa-miR-335-5p
- hsa-let-7b-5p
- hsa-miR-190a-3p
- hsa-miR-1237-3p
- hsa-miR-32-5p
- hsa-miR-3606-3p
- hsa-miR-424-5p
- hsa-miR-1301-3p
- hsa-miR-4282
- hsa-miR-4766-3p
- hsa-miR-367-3p
- hsa-miR-3148
- hsa-miR-210-3p
- hsa-miR-4328
- hsa-miR-342-3p
